# miRNA transport

Organism: Rattus norvegicus
Source: Gene Ontology annotations
Aspect: biological process
Evidence codes: ISO sequence orthology; ISS sequence or structural similarity

The directed movement of microRNA (miRNA) into, out of or within a cell, or between cells, or within a multicellular organism by means of some agent such as a transporter or pore.

Genes annotated directly (3):
- Ybx1 (Y box binding protein 1): involved in, ISS; ISO
- Tgfbr2 (transforming growth factor, beta receptor 2): involved in, ISO
- Hnrnpa2b1 (heterogeneous nuclear ribonucleoprotein A2/B1): involved in, ISS; ISO

Identifier: GO:1990428
Synonyms: microRNA transport
Parent terms: is a RNA transport
